# PMC4452855 F2

Organism: Homo sapiens
Source: Enrichr library PFOCR Pathways 2023
Set type: genes read from a pathway figure of a published paper
Resource: https://pfocr.wikipathways.org/

Genes (25):
IFNA12 TYK2 USP18 IFNA15 IFNA7 IRF7 IRF3 IFNA11 IFNA1 IFNA2 IFNLR1 IFNA14 IFNA16 IFNAB STAT2 IFNAR1 IRF9 ISG15 IFNAR2 IFNA6 IFNA4 IFNA9 IFNA13 IFNA5 SOCS1

Study: PMC4452855
